aplasia/hypoplasia affecting the uvea
Homo sapiens, Harmonizome dataset HPO Gene-Disease Associations

Absence or underdevelopment of the uvea, the pigmented middle layer of the eye consisting of the iris and ciliary body together with the choroid. (Human Phenotype Ontology, HP_0008055)

Link: http://compbio.charite.de/hpoweb/showterm?id=HP:0008055
Set type: phenotype
Association: gene-phenotype associations by mapping disease genes to disease phenotypes
Measurement: association by data aggregation

Genes (70):
B9D1, B9D2, BAZ1B, BDNF, BRCA2, BRIP1, BTRC, CC2D2A, CEP290, CHN1, CLIP2, COL4A1, DIS3L2, DLX5, ELN, ELP4, ERCC4, ERCC6, FAM111A, FANCA, FANCB, FANCC, FANCD2, FANCE, FANCF,
FANCG, FANCI, FANCL, FANCM, FBN1, FBXW4, FIG4, FOXC1, FOXE3, GJA1, GTF2I, GTF2IRD1, H19, HHAT, LAMB2, LIMK1, LRP2, MITF, MKS1, NDP, PALB2, PAX3, PAX6, PIK3R1, PITX2,
PORCN, POU6F2, RAD51C, RFC2, RPGRIP1, RPGRIP1L, SEM1, SLX4, SOX10, STIM1, TBL2, TCTN2, TMEM216, TMEM231, TMEM67, TP63, TRIM37, WDPCP, WNT10B, WT1
